# hypothalamus (part 7 of 9)

Organism: Mus musculus
Source: Alliance of Genome Resources curated wild-type expression
Aspect: anatomical structure
Further genes annotated only to more specific terms: 372

Genes expressed here, continued:
- Septin4: (TS28, RNA in situ) PMID:16602821; (TS23, RNA in situ) PMID:16602821
- Acadl: (TS22, RNA in situ) PMID:14681479
- Slc17a5: (TS28, immunohistochemistry) PMID:16023578; (TS21, immunohistochemistry) PMID:16023578
- Asic4: (TS23, RNA in situ) PMID:21267068
- Macroh2a1 (macroH2A.1 histone): (TS28, RNA in situ) PMID:16602821; (TS22, RNA in situ) PMID:14681479; 1 more
- Eef1a1: (TS28, RNA in situ) PMID:16602821; (TS23, RNA in situ) PMID:16602821
- Rps6ka3: (TS23, RNA in situ) PMID:16602821; (TS28, RNA in situ) PMID:16602821
- Prkra: (TS27, RNA in situ) PMID:16033648
- Ttr: (TS28, RNA in situ) PMID:16602821; (TS23, RNA in situ) PMID:16602821
- Ecrg4 (ECRG4 augurin precursor): (TS28, RT-PCR) PMID:21349154
- Ifi44: (TS23, RNA in situ) PMID:16602821; (TS28, RNA in situ) PMID:16602821
- Bsn: (TS28, RNA in situ) PMID:16602821; (TS23, RNA in situ) PMID:16602821
- St14: (TS28, RT-PCR) PMID:20152175
- Slc4a3: (TS23, RNA in situ) PMID:21267068; (TS22, RNA in situ) PMID:14681479
- Cmtr2: (TS28, knock-in reporter) PMID:24194600
- Pou5f1: (TS23, RNA in situ) PMID:16602821; (TS28, RNA in situ) PMID:16602821
- Fgf12: (TS22, RNA in situ) PMID:14681479; (TS22, RNA in situ) PMID:16123981
- Zhx3: (TS22, RNA in situ) PMID:14681479
- Trim13 (tripartite motif-containing 13): (TS27, RNA in situ) PMID:15618518
- Kcnab2: (TS28, RNA in situ) PMID:16602821; (TS23, RNA in situ) PMID:16602821
- Pabpc5: (TS27, RNA in situ) PMID:16033648
- Bicc1: (TS23, RNA in situ) PMID:16602821; (TS28, RNA in situ) PMID:16602821; 1 more
- Hhip: (TS28, RT-PCR) PMID:31202927
- Ppp1r9b: (TS28, knock-in reporter) PMID:24194600; (TS23, RNA in situ) PMID:16602821; 1 more
- Adgrl1: (TS28, RNA in situ) PMID:16602821; (TS23, RNA in situ) PMID:16602821
- Aldh2: (TS22, RNA in situ) PMID:14681479
- Adra2c: (TS23, RNA in situ) PMID:16602821; (TS28, RNA in situ) PMID:16602821
- Elavl1: (TS23, RNA in situ) PMID:16602821; (TS28, RNA in situ) PMID:16602821
- Nme6: (TS28, knock-in reporter) PMID:24194600
- Por: (TS22, RNA in situ) PMID:14681479
- Gria3: (TS25, RT-PCR) PMID:39924964
- Ube3a: (TS23, RNA in situ) PMID:16602821; (TS28, RNA in situ) PMID:16602821
- Map3k14: (TS22, RNA in situ) PMID:14681479
- Lmo4: (TS27, RNA in situ) PMID:15618518; (TS21, RNA in situ) PMID:21525287; 2 more
- Ntrk2: (TS23, RNA in situ) PMID:16602821; (TS28, RNA in situ) PMID:16602821; 1 more
- Kmt5b: (TS27, RNA in situ) PMID:36897941; (TS28, RNA in situ) PMID:36897941
- Zfp423: (TS22, RNA in situ) PMID:17953485; (TS22, RNA in situ) PMID:14681479
- Tesk2 (testis-specific kinase 2): (TS22, RNA in situ) PMID:14681479
- Rrm1: (TS22, RNA in situ) PMID:14681479
- Gabbr1: (TS25, immunohistochemistry) PMID:15939083; (TS28, knock-in reporter); 2 more
- Cnppd1: (TS28, knock-in reporter) PMID:24194600
- Pmpcb: (TS28, knock-in reporter) PMID:24194600
- Gja4: (TS23, RNA in situ) PMID:16602821; (TS28, RNA in situ) PMID:16602821
- Rbm26: (TS27, RNA in situ) PMID:16033648
- Pkia: (TS22, RNA in situ) PMID:14681479
- Ncoa6: (TS23, RNA in situ) PMID:16602821; (TS22, RNA in situ) PMID:14681479; 1 more
- Trit1 (tRNA isopentenyltransferase 1): (TS28, knock-in reporter) PMID:24194600; (TS22, RNA in situ) PMID:14681479
- Sgta: (TS28, knock-in reporter) PMID:24194600
- Prkcsh: (TS28, knock-in reporter) PMID:24194600
- Cdkn2a: (TS23, RNA in situ) PMID:16602821; (TS28, RNA in situ) PMID:16602821
- Tm9sf1: (TS28, western) PMID:38719197
- Axin2: (TS28, knock-in reporter) PMID:24194600
- Hip1r: (TS21, RNA in situ) PMID:24712472; (TS23, RNA in situ) PMID:24712472; 1 more
- Tmed4: (TS28, RNA in situ) PMID:16602821; (TS23, RNA in situ) PMID:16602821
- Sox17 (SRY (sex determining region Y)-box 17): (TS28, RNA in situ) PMID:16602821; (TS23, RNA in situ) PMID:16602821
- Mcfd2 (multiple coagulation factor deficiency 2): (TS28, RNA in situ) PMID:16602821; (TS23, RNA in situ) PMID:16602821
- Parp16 (poly (ADP-ribose) polymerase family, member 16): (TS28, knock-in reporter) PMID:24194600
- Fam217b: (TS28, knock-in reporter) PMID:24194600
- Srek1ip1: (TS27, RNA in situ) PMID:16033648
- Slc1a1: (TS28, RNA in situ) PMID:16602821; (TS23, RNA in situ) PMID:16602821; 1 more
- Dnttip1: (TS28, knock-in reporter) PMID:24194600
- Ndst4 (N-deacetylase/N-sulfotransferase (heparin glucosaminyl) 4): (TS22, RNA in situ) PMID:14681479
- Srsf5: (TS27, RNA in situ) PMID:16033648
- Sema6d: (TS23, RNA in situ) PMID:16602821; (TS24, RNA in situ) PMID:20436479; 1 more
- Rorb: (TS23, RNA in situ) PMID:16602821; (TS22, RNA in situ) PMID:14681479; 4 more
- Jarid2: (TS22, RNA in situ) PMID:14681479
- Marcksl1: (TS23, RNA in situ) PMID:16602821; (TS28, RNA in situ) PMID:16602821; 1 more
- Dynll1: (TS28, RNA in situ) PMID:16602821; (TS23, RNA in situ) PMID:16602821
- Eif2b4: (TS28, RNA in situ) PMID:16602821; (TS23, RNA in situ) PMID:16602821
- Fgf11: (TS28, RNA in situ) PMID:16602821; (TS22, RNA in situ) PMID:14681479; 1 more
- Fabp4: (TS28, RNA in situ) PMID:16602821; (TS23, RNA in situ) PMID:16602821
- Ghr: (TS23, RNA in situ) PMID:16602821; (TS28, RNA in situ) PMID:16602821
- Plce1: (TS22, RNA in situ) PMID:14681479
- 2410002F23Rik: (TS23, RNA in situ) PMID:16602821; (TS28, RNA in situ) PMID:16602821
- Galnt5: (TS23, RNA in situ) PMID:16602821; (TS28, RNA in situ) PMID:16602821
- Cd5l: (TS28, RNA in situ) PMID:16602821; (TS23, RNA in situ) PMID:16602821
- Dusp16: (TS28, RNA in situ) PMID:16602821; (TS23, RNA in situ) PMID:16602821; 1 more
- Chst8: (TS23, RNA in situ) PMID:21267068
- Gm9801: (TS23, RNA in situ) PMID:21267068
- Aff4: (TS22, RNA in situ) PMID:14681479
- Cirbp: (TS27, RNA in situ) PMID:16033648
- Trh: (TS26, RNA in situ) PMID:16860307; (TS28, northern) PMID:16410833; 2 more
- Ms4a3: (TS28, immunohistochemistry) PMID:15704002
- Rdh13: (TS22, RNA in situ) PMID:14681479
- Syngr1: (TS28, RNA in situ) PMID:9760194
- Plk3: (TS28, RNA in situ) PMID:16602821; (TS23, RNA in situ) PMID:16602821
- Taf1: (TS21, RNA in situ) PMID:15618518
- Six3: (TS23, RNA in situ) PMID:10473118; (TS23, RNA in situ) PMID:21525287; 22 more
- Cntf (ciliary neurotrophic factor): (TS22, RNA in situ) PMID:14681479; (TS22, RNA in situ) PMID:17953485
- Ccdc91: (TS23, RNA in situ) PMID:16602821; (TS28, RNA in situ) PMID:16602821
- Gusb: (TS22, RNA in situ) PMID:14681479
- Rpe: (TS22, RNA in situ) PMID:14681479
- Flywch2: (TS28, knock-in reporter) PMID:24194600
- Mrgpre: (TS28, knock-in reporter) PMID:24194600
- Pigs: (TS22, RNA in situ) PMID:14681479
- Cdc14a (CDC14 cell division cycle 14A): (TS28, knock-in reporter) PMID:24194600; (TS22, RNA in situ) PMID:14681479
- Elf3: (TS28, RNA in situ) PMID:16602821; (TS23, RNA in situ) PMID:16602821
- Cxcr2: (TS21, immunohistochemistry) PMID:11444905
- Slc30a1: (TS22, RNA in situ) PMID:14681479
- Cbfa2t3: (TS28, RNA in situ) PMID:16602821; (TS23, RNA in situ) PMID:16602821
- Sin3a (SIN3 transcription regulator family member A): (TS28, RNA in situ) PMID:16602821; (TS23, RNA in situ) PMID:16602821
- Hmgb2: (TS22, RNA in situ) PMID:21525287; (TS21, RNA in situ) PMID:15618518; 2 more
- Suclg1: (TS22, RNA in situ) PMID:14681479
- Paox: (TS23, RNA in situ) PMID:16602821; (TS28, RNA in situ) PMID:16602821
- Prkaa2: (TS28, knock-in reporter) PMID:24194600
- Ctnna1: (TS22, RNA in situ) PMID:14681479
- Snx5: (TS23, RNA in situ) PMID:16602821; (TS28, RNA in situ) PMID:16602821
- Mmp17: (TS28, knock-in reporter)
- Cyp4v3: (TS23, RNA in situ) PMID:16602821; (TS28, RNA in situ) PMID:16602821
- Pfdn6: (TS28, knock-in reporter) PMID:24194600
- Smarce1: (TS21, RNA in situ) PMID:15618518; (TS27, RNA in situ) PMID:15618518
- Chchd3: (TS28, RNA in situ) PMID:16602821; (TS23, RNA in situ) PMID:16602821
- Sema3b: (TS23, RNA in situ) PMID:16602821; (TS28, RNA in situ) PMID:16602821
- Ddx19a (DEAD box helicase 19a): (TS27, RNA in situ) PMID:16033648
- Nrsn2: (TS28, western) PMID:16527258
- Pou3f3: (TS22, RNA in situ) PMID:14681479; (TS21, RNA in situ) PMID:15618518
- Pitx2: (TS27, RNA in situ) PMID:15618518; (TS23, RNA in situ) PMID:21267068; 4 more
- Fbxw9: (TS28, knock-in reporter) PMID:24194600
- Aldh1l1: (TS22, RNA in situ) PMID:14681479; (TS24, immunohistochemistry) PMID:17111379; 1 more
- Mtf1: (TS28, knock-in reporter) PMID:24194600
- Ryk: (TS22, RNA in situ) PMID:14681479
- Syngr3: (TS28, RNA in situ) PMID:16602821; (TS23, RNA in situ) PMID:16602821
- Tle2: (TS20, immunohistochemistry) PMID:9874198
- Pvalb: (TS23, RNA in situ) PMID:16602821; (TS28, immunohistochemistry) PMID:30814928; 1 more
- Nnat: (TS28, RNA in situ) PMID:16602821; (TS23, RNA in situ) PMID:16602821; 1 more
- Slc25a22: (TS23, RNA in situ) PMID:21267068; (TS22, RNA in situ) PMID:14681479
- Rbm18: (TS27, RNA in situ) PMID:16033648
- Wbp1l: (TS28, knock-in reporter) PMID:24194600
- Slit1: (TS23, RNA in situ) PMID:18617019; (TS20, RNA in situ) PMID:18617019; 5 more
- Sirt1: (TS23, RNA in situ) PMID:16602821; (TS28, RNA in situ) PMID:16602821
- Hacd3: (TS28, RNA in situ) PMID:16602821; (TS23, RNA in situ) PMID:16602821
- Notch3: (TS28, RNA in situ) PMID:16602821; (TS21, RNA in situ) PMID:15882997; 2 more
- Fbxl21: (TS28, knock-in reporter) PMID:24194600
- Dnaja4: (TS28, knock-in reporter) PMID:24194600
- Inka2: (TS24, RNA in situ) PMID:26292052
- Six3os1: (TS26, RNA in situ) PMID:17084678
- Hmx3: (TS22, RNA in situ) PMID:11091080; (TS22, RNA in situ) PMID:8541222; 5 more
- App: (TS22, RNA in situ) PMID:14681479; (TS21, immunohistochemistry) PMID:8207383
- Myorg: (TS28, knock-in reporter) PMID:24194600
- Pde1b: (TS22, RNA in situ) PMID:17953485; (TS22, RNA in situ) PMID:14681479
- Atg4d: (TS28, RNA in situ) PMID:16602821; (TS23, RNA in situ) PMID:16602821
- Tatdn2: (TS28, knock-in reporter) PMID:24194600
- Spp1: (TS28, knock-in reporter) PMID:24194600
- Csnk2a2: (TS22, RNA in situ) PMID:14681479; (TS23, RNA in situ) PMID:21267068
- Adra1b: (TS28, RNA in situ) PMID:16602821; (TS23, RNA in situ) PMID:16602821
- Met: (TS27, immunohistochemistry) PMID:25199687; (TS23, RNA in situ) PMID:16602821
- Fzd4: (TS23, RNA in situ) PMID:21267068; (TS22, RNA in situ) PMID:14681479
- Tm4sf20: (TS23, RNA in situ) PMID:16602821; (TS28, RNA in situ) PMID:16602821
- A330009N23Rik: (TS28, RNA in situ) PMID:16602821; (TS23, RNA in situ) PMID:16602821
- Esr2 (estrogen receptor 2 (beta)): (TS27, RNA in situ) PMID:15618518; (TS27, immunohistochemistry) PMID:15939083; 5 more
- Ywhah: (TS23, RNA in situ) PMID:16602821; (TS22, RNA in situ) PMID:14681479; 1 more
- Sucla2: (TS22, RNA in situ) PMID:14681479
- Fgf10: (TS28, knock-in reporter) PMID:24194600; (TS22, RNA in situ) PMID:14681479
- Rbm15b: (TS27, RNA in situ) PMID:16033648
- Efna3: (TS23, RNA in situ) PMID:16602821; (TS28, RNA in situ) PMID:16602821; 1 more
- Pkd1: (TS28, knock-in reporter) PMID:24194600; (TS28, RNA in situ) PMID:16602821; 1 more
- Pnpt1: (TS27, RNA in situ) PMID:16033648
- Snrpa1: (TS27, RNA in situ) PMID:16033648
- Mapk9: (TS23, RNA in situ) PMID:21267068
- Pklr: (TS22, RNA in situ) PMID:14681479
- Eno2: (TS23, RNA in situ) PMID:16602821; (TS22, RNA in situ) PMID:14681479; 1 more
- Hars1: (TS22, RNA in situ) PMID:14681479
- Gabra5: (TS23, RNA in situ) PMID:21862448; (TS25, RNA in situ) PMID:21862448; 2 more
- Nfatc4 (nuclear factor of activated T cells, cytoplasmic, calcineurin dependent 4): (TS21, RNA in situ) PMID:15618518
- Npas1 (neuronal PAS domain protein 1): (TS21, RNA in situ) PMID:21525287; (TS21, RNA in situ) PMID:15618518
- Lig1: (TS22, RNA in situ) PMID:14681479
- Elmo3: (TS23, RNA in situ) PMID:16602821; (TS28, RNA in situ) PMID:16602821
- Parp2: (TS28, RNA in situ) PMID:16602821; (TS23, RNA in situ) PMID:16602821
- Csrp1 (cysteine and glycine-rich protein 1): (TS22, RNA in situ) PMID:14681479
- Kbtbd3: (TS27, RNA in situ) PMID:15618518
- Igsf1: (TS28, RT-PCR) PMID:15870395
- Srsf9: (TS27, RNA in situ) PMID:16033648
- Mc4r: (TS22, RNA in situ) PMID:14681479; (TS28, RT-PCR) PMID:18162531
- Gpnmb (glycoprotein (transmembrane) nmb): (TS28, knock-in reporter) PMID:24194600
- Gas1: (TS28, RNA in situ) PMID:16602821; (TS22, RNA in situ) PMID:14681479
- Arfgap2: (TS21, RNA in situ) PMID:15618518
- Arg1 (arginase, liver): (TS28, RNA in situ) PMID:16602821; (TS23, RNA in situ) PMID:16602821
- Tcf3: (TS21, RNA in situ) PMID:15618518
- Dmrt2: (TS20, RNA in situ) PMID:41630050
- Hinfp: (TS21, RNA in situ) PMID:15618518
- Sf1: (TS28, RNA in situ) PMID:16602821; (TS23, RNA in situ) PMID:16602821; 2 more
- Sltm: (TS27, RNA in situ) PMID:16033648
- Rapgef5: (TS20, RNA in situ) PMID:14643017
- Slc6a1: (TS23, RNA in situ) PMID:21267068; (TS22, RNA in situ) PMID:14681479; 1 more
- Mapkapk2: (TS28, knock-in reporter)
- Rpn2: (TS22, RNA in situ) PMID:14681479
- St8sia4: (TS27, northern) PMID:9231707
- Nectin3: (TS28, RNA in situ) PMID:16602821; (TS23, RNA in situ) PMID:16602821
- Gtf3c2: (TS22, RNA in situ) PMID:14681479
- Cnnm2: (TS23, RNA in situ) PMID:16602821; (TS28, RNA in situ) PMID:16602821
- Nr4a2: (TS22, RNA in situ) PMID:14681479; (TS22, RNA in situ) PMID:19515692; 4 more
- Dap3: (TS28, RNA in situ) PMID:16602821; (TS23, RNA in situ) PMID:16602821
- Ebf1: (TS20, immunohistochemistry) PMID:8756438; (TS20, RNA in situ) PMID:9389446; 2 more
- Smarcc1: (TS21, RNA in situ) PMID:21525287; (TS21, RNA in situ) PMID:15618518
- Thra: (TS21, RNA in situ) PMID:15618518; (TS27, RNA in situ) PMID:15618518; 2 more
- Abitram: (TS28, knock-in reporter) PMID:24194600
- Efnb3: (TS28, RNA in situ) PMID:16602821; (TS22, RNA in situ) PMID:17953485; 2 more
- Mm2pr: (TS28, RNA in situ) PMID:16602821; (TS23, RNA in situ) PMID:16602821
- Cox7c: (TS28, knock-in reporter) PMID:24194600
- Ptpro: (TS23, RNA in situ) PMID:21267068; (TS28, knock-in reporter); 1 more
- Tm7sf3: (TS22, RNA in situ) PMID:14681479
- Stx3: (TS23, RNA in situ) PMID:16602821; (TS28, RNA in situ) PMID:16602821; 1 more
- Gpr176: (TS28, knock-in reporter) PMID:24194600
- Thumpd3 (THUMP domain containing 3): (TS27, RNA in situ) PMID:16033648
- Sec23a: (TS23, RNA in situ) PMID:16602821; (TS28, RNA in situ) PMID:16602821
- Rbmy: (TS27, RNA in situ) PMID:16033648
- Pnpo: (TS22, RNA in situ) PMID:14681479
- Mgst3 (microsomal glutathione S-transferase 3): (TS22, RNA in situ) PMID:14681479
- Syt5: (TS22, RNA in situ) PMID:14681479
- Plxdc2: (TS23, knock-in reporter) PMID:17280871
- Zfp553: (TS21, RNA in situ) PMID:15618518
- Aplnr: (TS28, RNA in situ) PMID:16602821; (TS23, RNA in situ) PMID:16602821
- Ptgs1: (TS22, RNA in situ) PMID:14681479
- Dnajb12: (TS28, knock-in reporter) PMID:24194600
- Baz2b: (TS21, RNA in situ) PMID:21525287; (TS21, RNA in situ) PMID:15618518
- Atp10a: (TS25, RNA in situ) PMID:11015572
- Glra2: (TS28, knock-in reporter) PMID:24194600
- Lipg: (TS22, RNA in situ) PMID:14681479
- Tars1 (threonyl-tRNA synthetase 1): (TS22, RNA in situ) PMID:14681479
- Wnt7a (WNT family member 7A): (TS22, RNA in situ) PMID:17953485; (TS22, RNA in situ) PMID:14681479; 3 more
- Tead1: (TS21, RNA in situ) PMID:15618518
- Arl6ip1: (TS28, knock-in reporter) PMID:24194600; (TS23, RNA in situ) PMID:16602821; 1 more
- Emc8: (TS28, knock-in reporter) PMID:24194600
- Wfdc2: (TS23, RNA in situ) PMID:16602821; (TS28, RNA in situ) PMID:16602821
- Gcgr: (TS28, RT-PCR) PMID:8156917
- Bco1: (TS22, RNA in situ) PMID:14681479
- Lhx9: (TS24, RNA in situ) PMID:20436479; (TS22, RNA in situ) PMID:17953485; 8 more
- Pcyt1b: (TS28, RT-PCR) PMID:12842190; (TS23, RNA in situ) PMID:16602821; 3 more
- Stx2 (syntaxin 2): (TS28, knock-in reporter) PMID:24194600
- Rexo4: (TS28, knock-in reporter) PMID:24194600
- Arpc1a: (TS23, RNA in situ) PMID:16602821; (TS28, RNA in situ) PMID:16602821
- Carf: (TS28, knock-in reporter) PMID:24194600
- Pak5 (p21 (RAC1) activated kinase 5): (TS28, RT-PCR) PMID:30578296
- Mir7-1: (TS28, RT-PCR) PMID:30578296; (TS28, RT-PCR) PMID:30982661; 2 more
- Pik3r3: (TS22, RNA in situ) PMID:14681479
- Baz1b: (TS23, RNA in situ) PMID:16602821; (TS21, RNA in situ) PMID:21525287; 3 more
- Ing2: (TS28, knock-in reporter) PMID:24194600
- Slc1a2: (TS26, RNA in situ) PMID:8601800; (TS25, RNA in situ) PMID:8601800; 3 more
- Tsc22d4: (TS20, RNA in situ) PMID:11707329
- Krt19: (TS23, RNA in situ) PMID:16602821; (TS28, RNA in situ) PMID:16602821
- Fmod: (TS23, RNA in situ) PMID:16602821; (TS28, RNA in situ) PMID:16602821
- Pinx1: (TS27, RNA in situ) PMID:16033648
- Hexb: (TS22, RNA in situ) PMID:14681479; (TS28, knock-in reporter) PMID:24194600
- Prim1: (TS22, RNA in situ) PMID:14681479
- Mfng (MFNG O-fucosylpeptide 3-beta-N-acetylglucosaminyltransferase): (TS22, RNA in situ) PMID:14681479
- Cort: (TS28, RNA in situ) PMID:16602821; (TS23, RNA in situ) PMID:16602821
- Zfp740: (TS21, RNA in situ) PMID:15618518
- Chrna6: (TS23, RNA in situ) PMID:16602821; (TS28, RNA in situ) PMID:16602821
- Ackr1: (TS28, RNA in situ) PMID:16602821; (TS23, RNA in situ) PMID:16602821
- Fkbp2: (TS23, RNA in situ) PMID:16602821; (TS28, RNA in situ) PMID:16602821
- Asb5: (TS23, RNA in situ) PMID:16602821; (TS28, RNA in situ) PMID:16602821
- Ogdh: (TS22, RNA in situ) PMID:14681479
- Gtf2i: (TS21, RNA in situ) PMID:15618518
- Cbln1: (TS20, RNA in situ) PMID:16860307; (TS26, RNA in situ) PMID:16860307; 3 more
- Frat2: (TS22, RNA in situ) PMID:14681479; (TS23, RNA in situ) PMID:21267068
- Chrm5 (cholinergic receptor, muscarinic 5): (TS28, RNA in situ) PMID:16602821; (TS23, RNA in situ) PMID:16602821
- Grtp1: (TS28, RNA in situ) PMID:16602821; (TS23, RNA in situ) PMID:16602821
- D630045J12Rik: (TS23, RNA in situ) PMID:16602821; (TS28, RNA in situ) PMID:16602821
- Lrrn3: (TS23, RNA in situ) PMID:16602821; (TS28, RNA in situ) PMID:16602821
- Pde4a: (TS22, RNA in situ) PMID:14681479
- Cenpf: (TS22, RNA in situ) PMID:14681479
- Pi4ka (phosphatidylinositol 4-kinase alpha): (TS22, RNA in situ) PMID:14681479
- Slc22a13: (TS23, RNA in situ) PMID:21267068; (TS22, RNA in situ) PMID:14681479
- Dmtn: (TS28, RNA in situ) PMID:16602821; (TS23, RNA in situ) PMID:16602821
- Tle1: (TS22, RNA in situ) PMID:14681479
- Nkx6-2 (NK6 homeobox 2): (TS22, RNA in situ) PMID:20436479; (TS24, RNA in situ) PMID:20436479; 1 more
- Syt3 (synaptotagmin III): (TS22, RNA in situ) PMID:14681479
- St3gal5: (TS22, RNA in situ) PMID:14681479
- Habp4: (TS28, RNA in situ) PMID:16602821; (TS23, RNA in situ) PMID:16602821
- Dact2: (TS28, knock-in reporter) PMID:24194600
- Fgf18: (TS22, RNA in situ) PMID:14681479
- Zfp568: (TS28, RNA in situ) PMID:16602821; (TS23, RNA in situ) PMID:16602821
- Wiz: (TS28, RNA in situ) PMID:16602821; (TS28, RNA in situ) PMID:9795207; 1 more
- Bach1: (TS21, RNA in situ) PMID:15618518; (TS28, knock-in reporter) PMID:24194600; 1 more
- Bbx (bobby sox HMG box containing): (TS21, RNA in situ) PMID:15618518
- Bmpr1b: (TS28, RNA in situ) PMID:16602821; (TS23, RNA in situ) PMID:16602821
- Zbtb4: (TS28, knock-in reporter) PMID:24194600
- Cacna1g: (TS28, RNA in situ) PMID:16602821; (TS23, RNA in situ) PMID:16602821
- Zfp207: (TS23, RNA in situ) PMID:16602821; (TS21, RNA in situ) PMID:15618518; 2 more
- Fzd10: (TS28, knock-in reporter); (TS23, RNA in situ) PMID:21267068; 1 more
- Fam193b: (TS28, RNA in situ) PMID:16602821; (TS23, RNA in situ) PMID:16602821
- Sim1: (TS28, RT-PCR) PMID:18162531; (TS22, RNA in situ) PMID:18617019; 16 more
- Fat3: (TS28, RT-PCR) PMID:31202927
- Pgam2: (TS22, RNA in situ) PMID:14681479
- Eml2: (TS28, knock-in reporter) PMID:24194600
- Casz1: (TS20, RNA in situ) PMID:12351199; (TS28, knock-in reporter) PMID:24194600
- Unc5c: (TS28, RNA in situ) PMID:16602821; (TS23, RNA in situ) PMID:16602821; 2 more
- Aldh7a1: (TS28, RNA in situ) PMID:16602821; (TS22, RNA in situ) PMID:14681479; 1 more
- Epyc: (TS23, RNA in situ) PMID:16602821; (TS28, RNA in situ) PMID:16602821
- Eya1: (TS20, RNA in situ) PMID:9006082
- Map4k3: (TS22, RNA in situ) PMID:14681479
- Ak3: (TS22, RNA in situ) PMID:14681479
- Bckdhb: (TS22, RNA in situ) PMID:14681479
- Frs2: (TS26, RNA in situ) PMID:15094036; (TS22, immunohistochemistry) PMID:19187780
- Dnajb1: (TS28, RNA in situ) PMID:16602821; (TS23, RNA in situ) PMID:16602821
- Pla2g4c: (TS28, RNA in situ) PMID:16602821; (TS23, RNA in situ) PMID:16602821
- Prodh2: (TS22, RNA in situ) PMID:14681479
- Trerf1: (TS28, RNA in situ) PMID:12556907
- Mrps22: (TS23, RNA in situ) PMID:16602821; (TS28, RNA in situ) PMID:16602821
- Rac1: (TS28, RNA in situ) PMID:16602821; (TS23, RNA in situ) PMID:16602821
- Marveld2: (TS28, knock-in reporter) PMID:24194600
- Sema4g: (TS22, RNA in situ) PMID:10495281
- Cdc6: (TS23, RNA in situ) PMID:16602821; (TS28, RNA in situ) PMID:16602821
- Gsta4: (TS22, RNA in situ) PMID:14681479
- Tcf7l2: (TS21, RNA in situ) PMID:21525287; (TS21, RNA in situ) PMID:15618518; 5 more
- Nkx2-4 (NK2 homeobox 4): (TS22, RNA in situ) PMID:14681479
- Polr3h: (TS22, RNA in situ) PMID:14681479
- Prox1: (TS24, immunohistochemistry) PMID:17117441; (TS23, RNA in situ) PMID:16602821; 5 more
- Smyd2: (TS21, RNA in situ) PMID:16805913
- Fstl5: (TS23, RNA in situ) PMID:16602821; (TS28, RNA in situ) PMID:16602821
- Ddx5: (TS22, RNA in situ) PMID:14681479
- Sv2a: (TS22, immunohistochemistry) PMID:23937191; (TS26, immunohistochemistry) PMID:23937191; 4 more
- Sema6a: (TS21, RNA in situ) PMID:9204478; (TS24, RNA in situ) PMID:9204478
- Mrpl49: (TS23, RNA in situ) PMID:16602821; (TS28, RNA in situ) PMID:16602821
- Penk: (TS28, RNA in situ) PMID:16602821; (TS22, RNA in situ) PMID:14681479; 1 more
- Vps9d1: (TS28, knock-in reporter) PMID:24194600
- Nat8f5: (TS28, knock-in reporter) PMID:24194600
- C130023C23Rik: (TS23, RNA in situ) PMID:16602821; (TS28, RNA in situ) PMID:16602821
- Tnrc6a: (TS27, RNA in situ) PMID:16033648; (TS22, RNA in situ) PMID:14681479
- Rarg: (TS28, immunohistochemistry) PMID:8174226
- Mesp1: (TS27, RNA in situ) PMID:15618518
- Col9a2: (TS23, RNA in situ) PMID:16602821; (TS28, RNA in situ) PMID:16602821
- Acaa2: (TS22, RNA in situ) PMID:14681479
- Chic1: (TS23, RNA in situ) PMID:16602821; (TS28, RNA in situ) PMID:16602821
- Atp5if1: (TS28, RNA in situ) PMID:16602821; (TS23, RNA in situ) PMID:16602821
- Sorl1: (TS28, knock-in reporter) PMID:24194600; (TS24, RNA in situ) PMID:9510025
- Vps37d: (TS28, knock-in reporter) PMID:24194600
- Tusc3: (TS22, RNA in situ) PMID:14681479
- Cemip: (TS28, RNA in situ) PMID:16602821; (TS23, RNA in situ) PMID:16602821
- Rn7sk: (TS27, RNA in situ) PMID:16033648
- Gad1: (TS23, immunohistochemistry) PMID:10880989; (TS23, immunohistochemistry) PMID:10022198; 4 more
- Psph (phosphoserine phosphatase): (TS22, RNA in situ) PMID:14681479
- Tgm3: (TS22, RNA in situ) PMID:14681479; (TS28, knock-in reporter) PMID:24194600
- Nr3c1 (nuclear receptor subfamily 3, group C, member 1): (TS23, RNA in situ) PMID:16602821; (TS28, RT-PCR) PMID:30698747; 1 more
- Grm5: (TS23, RNA in situ) PMID:16602821; (TS28, RNA in situ) PMID:16602821
- Sos1: (TS23, RNA in situ) PMID:16602821; (TS28, RNA in situ) PMID:16602821
- Plxna1: (TS22, RNA in situ) PMID:18617019; (TS22, RNA in situ) PMID:15996756; 6 more
- Fcer1g: (TS23, RNA in situ) PMID:16602821; (TS28, RNA in situ) PMID:16602821
- Cdc42ep1: (TS28, RNA in situ) PMID:16602821; (TS23, RNA in situ) PMID:16602821
- Rimklb: (TS28, knock-in reporter) PMID:24194600
- Acad9: (TS22, RNA in situ) PMID:14681479
- Csnk1d: (TS23, RNA in situ) PMID:21267068; (TS23, RNA in situ) PMID:16602821; 1 more
- Hnrnpa3: (TS27, RNA in situ) PMID:16033648
- Pcyt1a (phosphate cytidylyltransferase 1, choline, alpha isoform): (TS28, RNA in situ) PMID:16602821; (TS23, RNA in situ) PMID:16602821
- Atoh7 (atonal bHLH transcription factor 7): (TS21, RNA in situ) PMID:15618518
- Cck: (TS22, RNA in situ) PMID:18462884; (TS22, RNA in situ) PMID:14681479; 6 more
- Ppil4: (TS27, RNA in situ) PMID:16033648
- Aplp1: (TS28, RNA in situ) PMID:16602821; (TS23, RNA in situ) PMID:16602821
- Ppp2r5c: (TS23, RNA in situ) PMID:16602821; (TS28, RNA in situ) PMID:16602821
- Sp7: (TS27, RNA in situ) PMID:15618518
- Kctd15: (TS28, knock-in reporter) PMID:24194600
- Prc1: (TS22, RNA in situ) PMID:14681479
- Hnrnph1: (TS27, RNA in situ) PMID:16033648
- Cimip2c: (TS23, RNA in situ) PMID:16602821
- Vangl2: (TS25, RNA in situ) PMID:16487141; (TS28, RNA in situ) PMID:16487141
- Cxcr4: (TS20, RNA in situ) PMID:10479460; (TS22, RNA in situ) PMID:10479460; 2 more
- Alg10: (TS28, knock-in reporter) PMID:24194600
- Fam131a: (TS23, RNA in situ) PMID:16602821; (TS28, RNA in situ) PMID:16602821
- Spi1: (TS22, RNA in situ) PMID:14681479
- Btbd17 (BTB domain containing 17): (TS28, RNA in situ) PMID:16602821; (TS23, RNA in situ) PMID:16602821
- Nr6a1: (TS28, knock-in reporter) PMID:24194600; (TS21, RNA in situ) PMID:15618518
- Agpat1: (TS28, knock-in reporter) PMID:24194600
- Eif1ad: (TS28, knock-in reporter) PMID:24194600
- Vsnl1: (TS28, RNA in situ) PMID:16602821; (TS23, RNA in situ) PMID:16602821
- Dlg3: (TS23, RNA in situ) PMID:16602821; (TS28, RNA in situ) PMID:16602821
- Nrp2: (TS20, RNA in situ) PMID:18617019; (TS23, RNA in situ) PMID:16602821; 4 more
- Cap1: (TS28, RNA in situ) PMID:16602821; (TS23, RNA in situ) PMID:16602821
- Smim11: (TS22, RNA in situ) PMID:14681479; (TS28, knock-in reporter) PMID:24194600
- Ext2: (TS28, RNA in situ) PMID:16602821; (TS23, RNA in situ) PMID:16602821
- Phactr2: (TS28, RNA in situ) PMID:22766235
- Pard3: (TS28, knock-in reporter) PMID:24194600
- Hmbs: (TS28, knock-in reporter) PMID:24194600
- Zcchc7: (TS27, RNA in situ) PMID:16033648
- Cdk11b: (TS22, RNA in situ) PMID:14681479
- Ube4b: (TS22, RNA in situ) PMID:14681479
- Gabrb1: (TS28, knock-in reporter) PMID:24194600; (TS22, RNA in situ) PMID:14681479; 1 more
- Epb41l2: (TS23, RNA in situ) PMID:16602821; (TS28, RNA in situ) PMID:16602821
- Cyfip2: (TS23, RNA in situ) PMID:16602821; (TS28, RNA in situ) PMID:16602821
- Cnih2: (TS22, RNA in situ) PMID:14681479; (TS28, knock-in reporter) PMID:24194600
- Ly6k: (TS28, RNA in situ) PMID:16602821; (TS23, RNA in situ) PMID:16602821
- Hif1a: (TS28, RNA in situ) PMID:16602821; (TS23, RNA in situ) PMID:16602821
- Pla2g12a: (TS22, RNA in situ) PMID:14681479
- Mir135a-2: (TS28, RT-PCR) PMID:30578296; (TS22, RNA in situ) PMID:30578296; 2 more
- Pde8a: (TS28, knock-in reporter) PMID:24194600
- Med26: (TS23, RNA in situ) PMID:16602821; (TS28, RNA in situ) PMID:16602821
- Bzw2: (TS28, knock-in reporter) PMID:24194600
- Kremen1: (TS22, RNA in situ) PMID:14681479; (TS23, RNA in situ) PMID:21267068
- Ifit2: (TS22, RNA in situ) PMID:14681479
- Kcna1 (potassium voltage-gated channel, shaker-related subfamily, member 1): (TS22, RNA in situ) PMID:9671659
- Hspa5 (heat shock protein family A (Hsp70) member 5): (TS28, knock-in reporter) PMID:24194600
- Gpr137b: (TS28, knock-in reporter) PMID:24194600
- Sostdc1 (sclerostin domain containing 1): (TS23, RNA in situ) PMID:16602821; (TS28, RNA in situ) PMID:16602821
- Bax: (TS28, RNA in situ) PMID:16602821; (TS23, RNA in situ) PMID:16602821
- Dtx1: (TS22, RNA in situ) PMID:17953485; (TS22, RNA in situ) PMID:14681479
- Mcrs1: (TS28, knock-in reporter) PMID:24194600
- Jag2: (TS23, RNA in situ) PMID:16602821; (TS28, knock-in reporter) PMID:24194600; 1 more
- Hmgb3: (TS27, RNA in situ) PMID:15618518
- Plcg1: (TS23, RNA in situ) PMID:21267068
- Nxn: (TS28, knock-in reporter) PMID:24194600
- Ass1: (TS22, RNA in situ) PMID:14681479
- Zfyve21: (TS28, knock-in reporter) PMID:24194600
- Cldn13: (TS28, knock-in reporter) PMID:24194600
- Bmp2 (bone morphogenetic protein 2): (TS28, RNA in situ) PMID:16602821
- Vps4a: (TS28, knock-in reporter) PMID:24194600
- Hes6: (TS22, RNA in situ) PMID:14681479; (TS28, RNA in situ) PMID:16602821; 3 more
- Kif26b: (TS28, knock-in reporter) PMID:24194600
- Agrp: (TS28, RT-PCR) PMID:18162531
- Otub1: (TS28, knock-in reporter) PMID:24194600
- Xpo1: (TS22, RNA in situ) PMID:14681479
- Cln6: (TS23, RNA in situ) PMID:16602821; (TS28, RNA in situ) PMID:16602821
- Nr0b1: (TS21, RNA in situ) PMID:15618518; (TS22, RNA in situ) PMID:14681479; 1 more
- Man2b2: (TS22, RNA in situ) PMID:14681479
- Prkn: (TS28, RNA in situ) PMID:16602821; (TS22, RNA in situ) PMID:14681479; 3 more
- Tfdp1: (TS21, RNA in situ) PMID:15618518
- Cux1: (TS23, RNA in situ) PMID:16602821; (TS27, RNA in situ) PMID:15618518; 3 more
- Atf2 (activating transcription factor 2): (TS28, knock-in reporter) PMID:24194600

Identifier: EMAPA:17536
Parent terms: part of diencephalon
Child terms with annotated genes: hypothalamus mantle layer (408); hypothalamus marginal layer (3); hypothalamus ventricular layer (465); hypothalamic nucleus (192); hypothalamus lateral zone (43); hypothalamus medial zone (151); hypothalamus periventricular zone (135); hypothalamus vascular element (1); hypothalamus subventricular zone (4); preoptic area (129); hypothalamus periventricular region (9); mammillary area (86)
